Organism: Drosophila melanogaster
Source: Gene Ontology annotations
Aspect: molecular function
Evidence codes: IBA biological aspect of ancestor; IEA electronic annotation; ISS sequence or structural similarity

Genes annotated directly (1):
- CG9547 (uncharacterized protein): enables, IEA; ISS; IBA

GO term: glutaryl-CoA dehydrogenase activity
Catalysis of the reaction: glutaryl-CoA + 2 H+ + oxidized [electron-transfer flavoprotein] = (2E)-butenoyl-CoA + CO2 + reduced [electron-transfer flavoprotein].
Identifier: GO:0004361
Parent terms: is a acyl-CoA dehydrogenase activity
